# copper ion transmembrane transport

Organism: Candidozyma auris
Source: Gene Ontology annotations
Aspect: biological process
Evidence codes: IEA electronic annotation

The directed movement of copper cation across a membrane.

Genes annotated directly: acts upstream of or within, IEA (4):
- B9J08_000258
- B9J08_001856
- CJI97_000259
- CJI97_002517

Identifier: GO:0035434
Synonyms: copper cation transmembrane transport; copper ion membrane transport
Parent terms: is a copper ion transport; is a monoatomic cation transmembrane transport
